HAS3 (Homo sapiens): relations recorded in MSigDB transcription factor motif sets

HAS3 has its expression controlled by EGR1; EGR2; EGR3; IRF8; LEF1; SF1; VSX1.